Organism: Rattus norvegicus
Source: Rat Genome Database disease ontology annotations
Evidence codes: ISO sequence orthology; ISS sequence or structural similarity

Genes annotated directly (2):
- Mid1 (midline 1): ISO from ClinVar PMID:11030761
- Specc1l (sperm antigen with calponin homology and coiled-coil domains 1-like): ISO from CTD; ISO from OMIM; ISS from MouseDO

Disease: Teebi hypertelorism syndrome 1
A Teebi hypertelorism syndrome that has material basis in mutation in heterozygous mutation in the SPECC1L gene on chromosome 22q11.2 or heterozygous deletion at chromosome 22q11.2.
Identifier: DOID:0080698
Synonyms: autosomal dominant Opitz syndrome (ADOS); BBB syndrome; chromosome 22q11.2 deletion syndrome, Opitz phenotype; GBBB2; G SYNDROME; Hypospadias-Dysphagia Syndrome
Parent terms: is a autosomal dominant disease; is a Teebi hypertelorism syndrome
